Organism: Mus musculus
Source: Gene Ontology annotations
Aspect: biological process
Evidence codes: IEA electronic annotation; ISO sequence orthology; ISS sequence or structural similarity

Genes annotated directly (1):
- Tst (thiosulfate sulfurtransferase, mitochondrial): involved in, ISS (has input hydrogen cyanide); IEA; ISO

Genes annotated directly: involved in, IEA; ISO (4):
Gstm5 Gstm7 Mtarc1 Mtarc2

GO term: cellular detoxification of nitrogen compound
Any cellular process that reduces or removes the toxicity of nitrogenous compounds which are dangerous or toxic. This includes the aerobic conversion of toxic compounds to harmless substances.
Identifier: GO:0070458
Synonyms: cellular detoxification of nitrogenous compound
Parent terms: is a detoxification of nitrogen compound; is a cellular detoxification; part of cellular response to stress
